Organism: Mus musculus
Source: Mouse Genome Informatics, Mammalian Phenotype annotations of single-gene genotypes

Genes whose perturbation gives this phenotype (3):
- Ednra (endothelin receptor type A): Ednra<tm1Ywa>/Ednra<tm1Ywa> PMID:9449664
- b2b251Clo: b2b251Clo/b2b251Clo
- Edn1 (endothelin 1): Edn1<tm1Utj>/Edn1<tm1Utj> PMID:7615798

Phenotype: aorta tubular hypoplasia
a diffuse narrowing of the lumen of the aorta
Identifier: MP:0010543
Synonyms: aortic tubular hypoplasia; narrow aorta lumen; narrow aortic lumen
Parent terms: is a aorta hypoplasia
